# negative regulation of satellite cell differentiation

Organism: Homo sapiens
Source: miEAA, miRPathDB GO Biological process mature

microRNAs (1):
- hsa-miR-144-3p
